Phenotype: Abnormal pelvis bone morphology
Species: Homo sapiens
Database: Human Phenotype Ontology gene annotations
Identifier: HP:0040163
Synonyms: Abnormal shape of pelvis bone
Parent terms: is a Abnormal pelvic girdle bone morphology
Child terms with annotated genes: Halberd-shaped pelvis (1); Narrow pelvis bone (8); Pelvic bone exostoses (3); Square pelvis bone (4)

Genes with this phenotype in their diseases (8):
- COL11A2 (collagen type XI alpha 2 chain): Autosomal recessive otospondylomegaepiphyseal dysplasia (ORPHA:1427, very frequent)
- DYM (dymeclin): Dyggve-Melchior-Clausen disease (ORPHA:239, frequent)
- EXT1 (exostosin glycosyltransferase 1): Multiple osteochondromas (ORPHA:321, very rare)
- EXT2 (exostosin glycosyltransferase 2): Multiple osteochondromas (ORPHA:321, very rare)
- FIG4 (FIG4 phosphoinositide 5-phosphatase): Yunis-Varon syndrome (ORPHA:3472, frequent)
- LEMD3 (LEM domain containing 3): Isolated osteopoikilosis (ORPHA:166119, frequent)
- MBTPS2 (membrane bound transcription factor peptidase, site 2): Ichthyosis follicularis-alopecia-photophobia syndrome (ORPHA:2273, occasional)
- VAC14 (VAC14 component of PIKFYVE complex): Yunis-Varon syndrome (ORPHA:3472, frequent)

Further genes annotated to more specific terms (14):
ATP7A B3GLCT BGN BMPER ERCC6 ERCC8 FGFR2 IDUA PCNT POR PTH1R RSPRY1 TRIP11 TRPV4
